polarity specification of adaxial/abaxial axis
Arabidopsis thaliana, Gene Ontology annotations

The process resulting in the establishment of polarity along the adaxial/abaxial axis. Adaxial refers to being situated toward an axis of an anatomical structure. Abaxial refers to being situated away from an axis of an anatomical structure.

Identifier: GO:0009944
Parent terms: is a specification of axis polarity; part of adaxial/abaxial axis specification
Aspect: biological process
Evidence codes: IBA biological aspect of ancestor; IDA direct assay; IEA electronic annotation; IGI genetic interaction; IMP mutant phenotype; TAS traceable author statement

Genes annotated directly (24):
- AFO (Plant-specific transcription factor YABBY family protein): involved in, IMP PMID:19837869; IBA
- AE7 (MIP18 family protein (DUF59)): acts upstream of or within, IMP PMID:21070412
- HD2B (histone deacetylase 2B): acts upstream of or within, IMP PMID:17293570
- LUG (transcriptional corepressor LEUNIG): involved in, IMP PMID:19837869
- DCL4 (dicer-like 4): involved in, IEA
- AS1 (myb-like HTH transcriptional regulator family protein): acts upstream of or within, IMP PMID:17293570
- KAN (Homeodomain-like superfamily protein): acts upstream of or within, IGI with KAN2 PMID:17601823
- CRC (Plant-specific transcription factor YABBY family protein): acts upstream of or within, TAS PMID:15598802
- BOP2 (Ankyrin repeat family protein / BTB/POZ domain-containing protein): acts upstream of or within, IGI with AS1, BOP1 PMID:17601823 | involved in, IEA
- PHB (Homeobox-leucine zipper family protein / lipid-binding START domain-containing protein): acts upstream of or within, IMP PMID:15598805
- YAB3 (Plant-specific transcription factor YABBY family protein): involved in, IMP PMID:19837869; IBA
- IAMT1 (IAA carboxylmethyltransferase 1): acts upstream of or within, IMP PMID:16169896
- HST: acts upstream of or within, IMP PMID:9550721
- KAN2 (Homeodomain-like superfamily protein): acts upstream of or within, IGI with KAN PMID:17601823 | involved in, IBA
- HDA3 (histone deacetylase 3): acts upstream of or within, IMP PMID:17293570
- BOP1 (Ankyrin repeat family protein / BTB/POZ domain-containing protein): acts upstream of or within, IGI with AS1, BOP2 PMID:17601823 | involved in, IEA
- REV (Homeobox-leucine zipper family protein / lipid-binding START domain-containing protein): acts upstream of or within, IMP PMID:15598805 | involved in, IMP PMID:20807212
- AS2 (Lateral organ boundaries (LOB) domain family protein): acts upstream of or within, IMP PMID:17293570
- YAB5 (plant-specific transcription factor YABBY family protein): involved in, IMP PMID:19837869
- LUH (LEUNIG-like protein): involved in, IMP PMID:19837869
- PHV (Homeobox-leucine zipper family protein / lipid-binding START domain-containing protein): acts upstream of or within, IMP PMID:15598805
- AT5G02460 (Dof-type zinc finger DNA-binding family protein): involved in, IMP PMID:20807212
- INO (Plant-specific transcription factor YABBY family protein): acts upstream of or within, IDA PMID:12183380 | involved in, IBA
- ER: involved in, IMP PMID:12874130
